pro-T cell differentiation
Canis lupus familiaris, Gene Ontology annotations

The process in which a precursor cell type acquires the specialized features of a pro-T cell. Pro-T cells are the earliest stage of the T cell lineage but are not fully committed.

Identifier: GO:0002572
Synonyms: pro-T lymphocyte differentiation
Parent terms: is a lymphoid progenitor cell differentiation; part of T cell differentiation
Aspect: biological process
Evidence codes: IEA electronic annotation

Genes annotated directly (1):
- SPI1 (Spi-1 proto-oncogene): involved in, IEA
